Organism: Homo sapiens
Source: Harmonizome dataset DISEASES Text-mining Gene-Disease Association Evidence Scores 2025
Set type: disease
Association: gene-disease associations from automated text-mining of biomedical literature
Measurement: association by text-mining

Genes (481):
PECAM1, CD34, CAMTA1, WWTR1, KIT, TP53, KDR, PTPRB, FLT4, TFE3, MYC, MDM2, PLCG1, VWF, KRT7, PDPN, MYOG, CD68, CALB2, CD99, EWSR1, CD99L2, SMARCB1, F8, PDGFRA,
CD274, CALD1, CDKN2A, PIK3CA, MTOR, FLT1, HRAS, WT1, ANO1, KRT5, PDGFRB, SSX2, BRAF, AKT1, NF1, POT1, SOX10, CDK4, AFP, KRT20, LEUTX, SYP, CD8A, MYOD1, TIE1,
ERBB2, KRAS, NRAS, PTEN, SSX1, YAP1, PROX1, ALK, GNA14, SLC43A3, EGFR, TLE1, FOSB, CEACAM5, MME, ATRX, TEK, IL2, ERG, CEP85L, PTPRC, ENG, FLI1, NUP160, ROS1,
TNFRSF8, FGF2, CTNNB1, BCL2, KRT8, PAX3, CTLA4, PIK3CG, PAX8, GOPC, BRCA1, VEGFC, BRCA2, ASPSCR1, PIK3CD, DUX4, PIK3CB, LYVE1, CCND1, SNRK, RET, STAT6, CR2, NTRK1, PGR,
NCAM1, ENO2, TERT, CD4, CD163, ESR1, PDCD1, NUTM2A, SS18, FUS, NAB2, SFRP2, ALB, TSC2, FOXO1, KRT19, PXDNL, PXDN, CTAG1B, NUTM2B, GNAQ, GPC3, HIF1A, TGFB1, CHGA,
CDH1, SRC, NTRK3, CDH5, SSX2B, ATM, KRT18, PHC2, IFNA2, NUTM1, CDKN2B, PDGFB, VEGFD, TG, IL6, EGF, CCNB3, NOTCH1, NKX2-1, STAT3, ANGPT2, MITF, PAX7, IFNA1, SLC2A1,
GPT, FGFR1, CDKN2C, GATA3, SMARCA4, FOS, IFNA7, MMP9, IFNA16, IFNA14, IFNA10, IFNA21, IFNA8, IFNA6, IFNA5, IFNA13, F2, IFNA4, SLC34A2, GNA11, IFNA17, CRP, ACTB, IFNG, FGF4,
SALL4, F3, EIF4E, YWHAE, NFATC3, KDELR2, FGF3, VIM, NF2, FGF6, CYP2E1, TNF, FGF8, ANGPT1, ADRB2, CASP3, TINF2, MET, ETV6, FGF22, TERF1, FGF18, FGF10, KITLG, FOXP3,
CDK6, FGF16, MCAM, FGF20, PARP1, ETV4, IGF1R, ETV1, DAXX, LRIG3, FGF5, SERPINE1, FGF17, FGF7, MAGEA4, KMT2D, FGF9, HMGA2, SATB2, TP63, ARID1A, PCNA, CSF1R, MB, MAPK3,
CDX2, SSX4B, ABL1, DICER1, SSX4, TPM3, CLDN5, FN1, THBS1, GFAP, PIK3C3, CRKL, PRAME, EPCAM, BIRC5, NCOA2, MYCN, THBD, CD44, PGF, EIF4EBP1, MAP2K1, EZH2, MUC1, CDKN1A,
GAPDH, MSH6, RPS6KB1, IDH1, JUN, NAPSA, COL1A1, CDH17, FGFR4, CD79A, MAPK1, CXCL8, NES, CD1E, RASA1, CHEK2, PTGS2, CD1A, CD5, FOXO4, PAX5, CD1B, RAF1, MTAP, FLT3,
CD74, PTPN11, NOTCH2, PLAU, MMP2, ADRB1, PDCD1LG2, ADRB3, PROM1, GID4, KCNN4, H3-3B, NFATC2, NKX2-2, ATF1, IL1B, IGF1, TSC1, CSF2, GJA4, MUC4, F7, KRT14, CD1C, TPD52L1,
SDC4, DLL4, HSP90AB1, COL18A1, CDKN2AIP, SERPINA1, CREB3L2, HGF, H3C12, HSP90AA1, PLCG2, MDM4, PTCH1, IDO1, SPN, PPARG, MLH1, FGFR2, IL10, ICAM1, MSH2, IDH2, MED12, VEGFB, TK1,
H3-4, CCND2, NR4A3, LGALS3, H3C13, CSF3, CD1D, H3-5, CR1, SOX18, CXCR4, HDAC9, SPP1, CCDC6, ANXA5, DLC1, IGF2, NFKB1, ETV5, SDHB, BAX, TERF2IP, INS, TCHP, SOX2,
TSPAN31, VGLL2, LAG3, PPARA, CCDC27, MYH14, PMS2, SIRPA, FAT1, TYR, BCL2L1, MMP1, GLI1, PTGER4, EPHA2, SETD2, ABCB1, CXCL10, EDN1, GDF2, TEAD1, MCL1, POU5F1, SIRT1, PRKDC,
ETS1, CD86, EZR, CD47, CSF1, CCNL2, FRS2, RICTOR, SDC1, PLG, CREB1, KLK3, ACR, RPS6KB2, OSCAR, LIMA1, ACD, ZC3H7B, SNAI2, FOLH1, SUZ12, FANCA, PIP, PIK3R1, AKT3,
JAK2, SERPINA3, NUP37, CCN2, AURKA, NUTM2E, HEY1, CDKN1B, FKBP1A, AXIN1, CHEK1, CD80, CXCL12, FASLG, CCL2, NTRK2, CLTC, TLE3, FGF13, AR, CDK2, FGFR3, RHEB, ALPP, EFNA3,
SHH, IL1A, CDKN2D, FOXM1, CCNA1, RAG2, IL4, CD19, SMAD4, UPK3A, SPARC, ARG1, RB1, DNMT1, PTK2, LATS1, SNAI1, CDH2, LEF1, ERCC6L, NANOG, SIRT7, BCL6, CCNA2, RHOA,
PDGFA, ROCK1, FUT4, PBRM1, SMARCA2, OLIG2, CCNE1, PDGFC, STK11, USP6, BRD4, PALB2, HAVCR2, SHB, TKFC, KDM2B, LOX, ISLR2, FOXO3, EPHB4, CA9, ZEB1, ANTXR1, E2F3, POTEF,
CTC1, CAV1, HNF4A, EXT1, CD28, CYCS

Gene set: Angiosarcoma
A malignant tumor arising from the endothelial cells of the blood vessels. Microscopically, it is characterized by frequently open vascular anastomosing and branching channels. The malignant cells that line the vascular channels are spindle or epithelioid and often display hyperchromatic nuclei. Angiosarcomas most frequently occur in the skin and breast. Patients with long-standing lymphedema are at increased risk of developing angiosarcoma. (Experimental Factor Ontology, EFO_0003968)
